# positive regulation of chromatin binding

Organism: Xenopus laevis
Source: Gene Ontology annotations
Aspect: biological process
Evidence codes: IMP mutant phenotype

Any process that increases the frequency, rate or extent of chromatin binding. Chromatin binding is the selective interaction with chromatin, the network of fibers of DNA, protein, and sometimes RNA, that make up the chromosomes of the eukaryotic nucleus during interphase.

Genes annotated directly (1):
- topbp1.L (DNA topoisomerase II binding protein 1 L homeolog): acts upstream of or within, IMP PMID:12730133

Identifier: GO:0035563
Parent terms: is a positive regulation of binding
